Organism: Homo sapiens
Source: Enrichr library Rummagene signatures
Set type: gene sets mined from supplementary tables of open-access papers
Resource: https://rummagene.com/

Labelled up (56):
APP, ARMCX1, ASPH, BOD1, BOD1L2, CCNC, CCND3, CLCC1, CMBL, CNDP2, COBLL1, CREBRF, CRK, DHCR7, DKK1, DYNLT3, EIF3B, FRAT2, GAS6, GBA1, GPBP1, GPSM2, HBP1, HOXA9, HSPA2,
IL17RB, ITSN1, KIT, LBH, MAMLD1, MCL1, MEGF6, MMD, NTN4, OPN3, PNMA8A, PNRC2, PRAG1, PRICKLE1, RASD1, RDH10, SECISBP2, SESN1, SFRP1, SH2D5, SNCAIP, SOCS2, STOM, SUSD1, TFAP2A,
TNPO1, TP53INP1, TSC22D2, VAMP4, VGLL4, WNT2B

Set: PMC4378994-pone.0116668.s006.xlsx-moR 72 Unique Genes up-Symbol
Study: PMC4378994
